Relations of Homo sapiens GNGT1 in curated interaction databases, through Pathway Commons

GNGT1 interacts with BLK (BioGRID) [PMID 33961781]; GNA11 (BioGRID) [PMID 33961781]; GNA12 (BioGRID) [PMID 33961781]; GNA13 (BioGRID) [PMID 33961781]; GNAI1 (IntAct) [PMID 33633398]; GNAQ (BioGRID) [PMID 33961781]; GNAS (BioGRID/HPRD) [PMID 15368366, 33961781]; GNAZ (BioGRID) [PMID 33961781]; GNB1 (IntAct/DIP/BioGRID/HPRD) [PMID 8636150, 9789084, 12486123, 12782285, 19168127, 25675501 and 2 more]; GNB2 (DIP/BioGRID/HPRD) [PMID 8636150, 12486123, 33961781]; GNB3 (DIP/BioGRID/HPRD) [PMID 8636150, 12486123, 33961781]; GNB4 (BioGRID/HPRD) [PMID 12486123, 12782285, 33961781]; GNB5 (HPRD) [PMID 8636150]; GNG10 (HPRD) [PMID 12486123]; GNG11 (HPRD) [PMID 12486123]; GNG12 (HPRD) [PMID 12486123]; GNG13 (HPRD) [PMID 12486123]; GNG2 (HPRD) [PMID 12486123]; GNG3 (HPRD) [PMID 12486123]; GNG4 (HPRD) [PMID 12486123]; GNG5 (HPRD) [PMID 12486123]; GNG8 (HPRD) [PMID 12486123]; GNGT2 (HPRD) [PMID 12486123]; GORASP2 (IntAct/BioGRID) [PMID 32296183]; IKBKG (IntAct/BioGRID) [PMID 20098747].
GNGT1 interacts with MSANTD4 (IntAct/BioGRID) [PMID 32296183]; NAGA (HPRD) [PMID 10360181]; NDOR1 (BioGRID) [PMID 33961781]; NME2 (HPRD) [PMID 12486123]; PDCL (BioGRID) [PMID 25675501, 33961781]; PLEKHB1 (HPRD) [PMID 10585447]; RHO (HPRD) [PMID 10636894]; RRAGD (BioGRID) [PMID 33961781]; SMO (BioGRID) [PMID 31168089]; TNIP2 (BioGRID) [PMID 27609421]; TUBA1B (HPRD) [PMID 12486123]; UBXN4 (IntAct/BioGRID) [PMID 32296183]; ZNF277 (IntAct/BioGRID) [PMID 25416956, 31515488, 32296183].
GNGT1 is in a complex with GNAI1 (CORUM) [PMID 25733868]; GNAS (CORUM) [PMID 25733868]; GNB1 (CORUM) [PMID 9739091, 25733868]; GNB2 (CORUM) [PMID 25733868]; GNB3 (CORUM) [PMID 25733868]; GNB4 (CORUM) [PMID 25733868]; GNB5 (CORUM) [PMID 25733868].